Organism: Homo sapiens
Source: Enrichr library ARCHS4 TFs Coexp
Set type: genes whose expression correlates most with the named gene across public RNA-seq samples
Resource: http://amp.pharm.mssm.edu/archs4

Genes (299):
ABCE1, AHCY, ANAPC1, ANLN, ANP32E, ARHGAP11A, ARL6IP1, ASPM, ATAD2, AURKA, AURKB, BIRC5, BLM, BRCA1, BRCA2, BRIX1, BUB1, BUB1B, BUB3, BZW1, CBX3, CCNA2, CCNB1, CCNB2, CCNF,
CCT2, CCT3, CCT4, CCT5, CCT6A, CCT7, CCT8, CDC20, CDC25A, CDC25C, CDC27, CDC6, CDC7, CDCA2, CDCA3, CDCA4, CDCA5, CDCA8, CDK1, CDKN3, CENPA, CENPE, CENPF, CENPI, CENPN,
CENPO, CENPU, CEP55, CHAF1A, CIP2A, CKAP2, CKAP2L, CKAP5, CKS1B, CKS2, CSE1L, CTNNAL1, CTPS1, DARS2, DBF4, DDIAS, DDX21, DEK, DEPDC1B, DESI2, DHFR, DHX9, DIAPH3, DLGAP5, DSCC1,
DTL, E2F7, ECT2, EIF1AX, ENO1, EPRS1, ERCC6L, ESPL1, ETF1, EXO1, FANCI, FBXO5, FEN1, FOXM1, G2E3, G3BP1, GART, GINS1, GLO1, GMNN, GMPS, GNPNAT1, GTSE1, H2AZ1, HASPIN,
HAUS6, HEATR1, HELLS, HJURP, HMGB2, HMMR, HNRNPA2B1, HNRNPC, HNRNPF, HNRNPU, HSP90AB1, HSP90B1, HSPA8, HSPA9, HSPD1, IARS1, IGF2BP3, ILF2, INCENP, IPO5, IPO7, IQGAP3, JPT2, KDM1A, KIF11,
KIF14, KIF15, KIF18A, KIF20A, KIF20B, KIF22, KIF2C, KIF4A, KIFC1, KNSTRN, KNTC1, KPNA2, KPNB1, LARS1, LBR, LDHB, LIN9, LMNB1, LMNB2, LRPPRC, MAD2L1, MASTL, MCM10, MCM2, MCM3,
MCM4, MCM6, MCM7, MCM8, MCMBP, MELK, METAP2, MGME1, MIS18BP1, MKI67, MRPL3, MSH2, MSH6, MTHFD1, MTHFD2, MYBL2, MZT1, NAA15, NAA50, NCAPD2, NCAPD3, NCAPG, NCAPG2, NCAPH, NDC1,
NDC80, NEIL3, NEK2, NEMP1, NOLC1, NONO, NPM1, NSUN2, NUCKS1, NUF2, NUP153, NUP155, NUP205, NUP50, NUSAP1, OIP5, ORC1, PA2G4, PAICS, PARP1, PARPBP, PBK, PCNA, PIMREG, PLK1,
PLK4, PLS3, POC1A, POLA1, POLQ, PPAT, PPIA, PRC1, PRKDC, PRPF40A, PRR11, PSMA4, PSMD14, PTGES3, PUS7, QSER1, RACGAP1, RAD21, RAD51AP1, RAD54B, RAN, RBBP7, RBBP8, RCC1, RCC2,
RFC3, RFC4, RFC5, RFWD3, RRM1, RRM2, RRP1B, RUMY1, RUMY2, RUMY3, RUMY4, SACK1D, SAE1, SAPCD2, SASS6, SERBP1, SF3B3, SGO1, SGO2, SHCBP1, SINHCAF, SKA3, SLC16A1, SMARCC1, SMC1A,
SMC2, SMC4, SMS, SPAG5, SPDL1, SRPK1, SRSF1, SSB, SSRP1, STIL, STIP1, SUPT16H, SUV39H2, SYNCRIP, TARS1, TCP1, TFDP1, TICRR, TIMELESS, TMPO, TNPO1, TOP2A, TOPBP1, TPX2, TRIM59,
TRIP13, TROAP, TSR1, TTF2, TTK, TUBA1B, UBA2, UBE2C, UBE2S, UBE2T, URB2, USP1, VRK1, WDHD1, WDR43, XPO1, XPO5, XPOT, XRCC5, XRCC6, YES1, ZNF146, ZWILCH, ZWINT

Gene set: DEPDC1 human tf ARCHS4 coexpression
